# Conventional dendritic cell 2(cDC2), Tonsil

Organism: Homo sapiens
Source: CellMarker 2.0
Tissue: Tonsil
Condition: normal

Marker genes (2):
- FcεRIα: experiment (PMID 31474513)
- HLA-DQ: experiment (PMID 31474513)

Papers: Single-Cell Analysis of Human Mononuclear Phagocytes Reveals Subset-Defining Markers and Identifies Circulating Inflammatory Dendritic Cells. Immunity 2019 (PMID 31474513)
